# Myofibroblast Differentiation

Organism: Homo sapiens
Source: miEAA, TAM Function precursor

microRNAs (3):
hsa-mir-424 hsa-mir-218-1 hsa-mir-218-2
